# GOBP_POSITIVE_REGULATION_OF_LEUKOCYTE_DEGRANULATION

Organism: Homo sapiens
Source: MSigDB 2026.2.Hs, GO biological process

positive regulation of leukocyte degranulation

Members (22):
F2RL1, ITGAM, SPHK2, STXBP1, LAMP1, HLA-F, CD160, ITGB2, GATA1, VAMP7, GATA2, KLRC2, SNX4, FGR, VAMP8, TAC1, ADORA3, CD177, GAB2, AP1G1, STX4, PLA2G3

Exact source: GO:0043302
